Organism: Caenorhabditis elegans
Source: WormEnrichr library GO Biological Process AutoRIF
Set type: genes linked to the term through PubMed papers that mention both

Genes (75):
- apr-1 (Adenomatous polyposis coli protein;Adenomatous polyposis coli protein-related protein 1)
- atf-6 (Transcription factor atf-6 homolog)
- bro-1 (Core-binding factor subunit beta homolog bro-1)
- ccr-4 (poly(A)-specific ribonuclease)
- cdc-25.1 (M-phase inducer phosphatase cdc-25.1)
- cdc-6 (Cell division control protein)
- cdk-1 (Cyclin-dependent kinase 1)
- cdk-11.1 (Cyclin-dependent kinase 11.1)
- cdk-4 (Cyclin-dependent kinase 4 homolog)
- cdt-1 (CDT1 Geminin-binding domain-containing protein)
- cki-1 (Cyclin-dependent kinase inhibitor 1)
- cki-2 (Cyclin-dependent kinase inhibitor domain-containing protein)
- cul-1 (Cullin-1)
- cul-4 (Cullin-4)
- cyd-1 (G1/S-specific cyclin-D)
- cye-1 (G1/S-specific cyclin-E)
- daf-16 (Forkhead box protein O)
- daf-2 (Insulin-like receptor subunit beta;Protein kinase domain-containing protein;receptor protein-tyrosine kinase)
- div-1 (DNA polymerase alpha subunit B)
- dpl-1 (Transcription factor dpl-1)
- dsh-2 (DiSHevelled related)
- efl-1 (E2F/DP family winged-helix DNA-binding domain-containing protein)
- egg-4 (Inactive protein-tyrosine phosphatase egg-4)
- egg-5 (Inactive protein-tyrosine phosphatase egg-5)
- egl-13 (HMG box domain-containing protein;Transcription factor egl-13)
- egl-5 (Homeobox protein egl-5)
- F46C5.9 (WD_REPEATS_REGION domain-containing protein)
- fem-1 (Sex-determining protein fem-1)
- fem-2 (Protein phosphatase fem-2)
- fem-3 (Sex-determination protein fem-3)
- flr-1 (amiloride-sensitive sodium channel family protein)
- flr-4 (Serine/threonine-protein kinase flr-4)
- fzr-1 (Fizzy-related protein homolog)
- gld-1 (Female germline-specific tumor suppressor gld-1)
- him-8 (C2H2-type domain-containing protein)
- hsp-90 (Heat shock protein 90)
- let-23 (Receptor tyrosine-protein kinase let-23;receptor protein-tyrosine kinase)
- let-60 (Ras protein let-60)
- let-711 (CCR4-NOT transcription complex subunit let-711)
- lig-4 (DNA ligase IV)
- lin-12 (lin-12/Notch intracellular domain)
- lin-15B (Protein lin-15B)
- lin-23 (F-box domain-containing protein;F-box/WD repeat-containing protein lin-23)
- lin-28 (Protein lin-28)
- lin-3 (EGF-like domain-containing protein;Protein lin-3)
- lin-35 (Retinoblastoma-like protein homolog lin-35)
- lin-36 (Protein lin-36)
- lin-41 (Protein lin-41)
- lin-45 (Raf homolog serine/threonine-protein kinase)
- lin-9 (Protein lin-9)
- mbk-2 (Dual specificity tyrosine-phosphorylation-regulated kinase mbk-2)
- mec-3 (Mechanosensory protein 3)
- mig-5 (Segment polarity protein dishevelled homolog mig-5)
- mpk-1 (Mitogen-activated protein kinase mpk-1)
- pcn-1 (Proliferating cell nuclear antigen)
- pek-1 (Eukaryotic translation initiation factor 2-alpha kinase pek-1)
- pie-1 (Pharynx and intestine in excess protein 1)
- rbg-3 (Rab-GAP TBC domain-containing protein)
- rnt-1 (Runt-related transcription factor rnt-1)
- rsa-2 (Regulator of spindle assembly protein 2)
- rsf-1 (Ras association domain-containing protein 1 homolog)
- sem-4 (Spalt-like protein sem-4)
- sir-2.1 (NAD-dependent protein deacetylase sir-2.1)
- skn-1 (BZIP domain-containing protein;Protein skinhead-1)
- skp-1 (mammalian SKIP (Ski interacting protein) homolog)
- swsn-4 (SWI/SNF chromatin remodeling complex core catalytic subunit swsn-4)
- sys-1 (Beta-catenin homolog sys-1)
- tra-2 (Sex-determining transformer protein 2)
- unc-37 (Transcription factor unc-37)
- unc-75 (RRM domain-containing protein)
- wee-1.3 (Membrane-associated tyrosine- and threonine-specific cdc2-inhibitory kinase wee-1.3)
- wrm-1 (Armadillo repeat-containing protein wrm-1)
- xbp-1 (X-box-binding protein 1)
- zyg-1 (putative serine/threonine-protein kinase zyg-1)
- zyg-9 (Zygote defective protein 9)

Set: negative regulation of cell cycle (GO:0045786)
